Organism: Rattus norvegicus
Source: Rat Genome Database, Mammalian Phenotype annotations

Genes whose perturbation gives this phenotype (1):
- Pclo (piccolo (presynaptic cytomatrix protein)): PMID:31074746

Phenotype: abnormal synaptic vesicle number
anomaly in the number of the small, membrane bound sacs that contain various neurotransmitter molecules that are concentrated at pre-synaptic membranes and release the neurotransmitters by fusion of these vesicles with the presynaptic membrane, followed by exocytosis of their contents
Identifier: MP:0004792
Parent terms: is a abnormal synaptic vesicle morphology
